C4BPA (Homo sapiens): relations recorded in curated interaction databases

C4BPA interacts with AGPAT1 (BioGRID) [PMID 33961781]; APCS (BioGRID/HPRD) [PMID 7592941, 12100475]; ARMC6 (IntAct/BioGRID) [PMID 26496610]; BMPR2 (HPRD) [PMID 15188402]; C4A (HPRD) [PMID 10383431]; C4B (HPRD) [PMID 10383431]; C4B_2 (HPRD) [PMID 10383431]; C5orf15 (BioGRID) [PMID 33961781]; CCR1 (BioGRID) [PMID 33961781]; ECT2 (BioGRID) [PMID 31586073]; EMC4 (BioGRID) [PMID 27342126]; FN1 (BioGRID) [PMID 23750785]; FXYD6 (IntAct/BioGRID) [PMID 21988832]; GIT2 (BioGRID) [PMID 21988832]; GNG8 (BioGRID) [PMID 33961781]; GTF2I (IntAct/BioGRID) [PMID 21988832]; HNF1A (BIND) [PMID 14988562]; HNF4A (BIND) [PMID 14988562]; HSP90AA1 (BioGRID) [PMID 31273033]; KIF14 (BioGRID) [PMID 31586073]; KIF20A (BioGRID) [PMID 31586073]; KIF23 (BioGRID) [PMID 31586073]; KLK10 (BioGRID) [PMID 33961781]; LBP (BioGRID) [PMID 21988832]; LONP2 (BioGRID) [PMID 33961781].
C4BPA interacts with LRP1 (HPRD) [PMID 11705989]; MYH11 (IntAct/BioGRID) [PMID 26496610]; NCBP2 (IntAct) [PMID 26382858]; PHF11 (BioGRID) [PMID 33961781]; PROS1 (HPRD) [PMID 10744423]; SEC16A (IntAct/BioGRID) [PMID 26496610]; SMARCD1 (BioGRID) [PMID 21988832]; SOD1 (IntAct) [PMID 26496610]; SPAG6 (BioGRID) [PMID 33961781]; TSNAX (IntAct/BioGRID) [PMID 26496610]; TUB (BioGRID) [PMID 33961781]; UBE2U (BioGRID) [PMID 33961781].